Organism: Homo sapiens
Source: Enrichr library Rare Diseases AutoRIF ARCHS4 Predictions
Set type: genes associated with a disease
Resource: https://amp.pharm.mssm.edu/geneshot/

Genes (200):
CRTAP, RXRA, RAB35, SH3BP5L, PLXNB2, MMP14, CAPNS1, FLII, PBX2, SBF1, ATXN7L3, TNFRSF1A, DENND5A, UPF1, MYO1C, AKT1, ABCC1, ELF4, H6PD, TAOK2, LRP1, PPP1R9B, WDTC1, SCAF1, CTDSP2,
TPCN1, OGFR, INF2, LAMB1, RCN3, NCOR2, RAB5C, PLEKHM2, HDLBP, PLCB3, NDST1, MRC2, ANO6, FKBP10, ANKRD52, TPD52L2, GALNT2, UBR4, FN1, CHMP4B, LASP1, ZNF865, APLP2, NID1, ZSWIM8,
TIMP2, MGAT1, SERPINH1, NOP9, TRAPPC10, TPM4, NOMO2, POFUT2, P4HB, COL5A1, LAMB2, MOGS, PNPLA6, FSTL1, DLST, TEP1, MXRA8, GAK, LAMP1, NUCB1, SBNO2, LRP10, MYOF, SLC16A3, MINK1,
NIBAN2, MGAT4B, ANAPC2, FAM120A, ACTN4, SDF4, ZDHHC7, FBN1, NAGLU, SNX9, SLC39A7, WDR81, CIC, EHBP1L1, ERGIC1, MYH9, SUPT6H, ACTN1, NFE2L1, GNS, EFEMP2, ZC3H7B, PACSIN2, GPR107, APH1A,
TFE3, PLOD1, GAA, PLXND1, KIAA2013, ADGRA2, VASP, SIRPA, SLC38A10, LTBP2, INPPL1, RRBP1, COL6A2, TMEM63B, PRKACA, IGF2R, PPARD, KDM5C, GNB2, PICALM, ABL1, MVP, CENPB, BAG6, SNX33,
FURIN, STAT6, MAN1B1, ZNF592, PXN, ACIN1, SMG5, ISY1-RAB43, TBC1D2B, TNS3, KHNYN, SURF4, TLN1, FLNA, ZYX, TGOLN2, IL13RA1, ARHGEF2, TMEM259, GRINA, GBF1, ERF, FBRS, SLC4A2, TMEM127,
WDR1, CDC42BPB, ANXA11, ARHGEF11, TMEM214, TRAM2, RAB11FIP5, PIEZO1, FOSL2, CLCN7, SEC61A1, LAMC1, TGFBR2, EHD2, PPP1R12C, GNAI2, GANAB, TM9SF4, CHPF2, NOTCH2, ATRN, ESYT2, ARAP1, ECE1, ADD1,
CLPTM1, SEPTIN9, MYO9B, ABCD1, PXDC1, LMNA, RUSF1, SZRD1, DNM2, MAPKAPK2, BLTP2, COL6A1, SELENON, NOMO1, CTDSP1, PHRF1, COL16A1, EMILIN1, SLC12A4, ZDHHC5, TTYH3, FNDC3B, TBC1D9B, TMBIM1, SH3PXD2A

Gene set: Hip subluxation
